Organism: Homo sapiens
Source: DisGeNET, all sources
Class: Disease or Syndrome

Score 0.3 or more (1):
EIF2AK3

Score below 0.1, mostly text-mined (9):
- ALPK3 (alpha kinase 3)
- EIF2S1 (eukaryotic translation initiation factor 2 subunit alpha)
- EIF2S3 (eukaryotic translation initiation factor 2 subunit gamma)
- INS (insulin)
- KCNJ11 (potassium inwardly rectifying channel subfamily J member 11)
- PAX4 (paired box 4)
- ABCC8 (ATP binding cassette subfamily C member 8)
- EIF2S2 (eukaryotic translation initiation factor 2 subunit beta)
- PPP1R15B (protein phosphatase 1 regulatory subunit 15B)

Disease: Wolcott-Rallison syndrome
UMLS: C0432217
